Organism: Homo sapiens
Source: Enrichr library DisGeNET
Set type: genes associated with a disease
Resource: https://www.disgenet.org

Genes (15):
- ACE (angiotensin I converting enzyme)
- CXCL8 (C-X-C motif chemokine ligand 8)
- EXT1 (exostosin glycosyltransferase 1)
- GLO1 (glyoxalase I)
- HLA-C (major histocompatibility complex, class I, C)
- HLA-DQA1 (major histocompatibility complex, class II, DQ alpha 1)
- HLA-DQB1 (major histocompatibility complex, class II, DQ beta 1)
- HPSE (heparanase)
- IL12B (interleukin 12B)
- IL13 (interleukin 13)
- PLA2G7 (phospholipase A2 group VII)
- PLCG2 (phospholipase C gamma 2)
- SPP1 (secreted phosphoprotein 1)
- TNF (tumor necrosis factor)
- VEGFA (vascular endothelial growth factor A)

Gene list: Steroid-sensitive nephrotic syndrome
